Relations of Homo sapiens LINC00630 in curated interaction databases, through Pathway Commons

LINC00630 interacts with VIRMA (BioGRID) [PMID 29507755].